# Decreased naive CD4+ T cell proportion

Organism: Homo sapiens
Source: Human Phenotype Ontology gene annotations

The proportion of naive CD4 T cells relative to the total number of T cells is below the lower limit of normal.

Genes with this phenotype in their diseases (14):
- BCL11B (BCL11 transcription factor B): immunodeficiency 49 (OMIM:617237, 1/1)
- SASH3 (SAM and SH3 domain containing 3): immunodeficiency 102 (OMIM:301082, 5/5)
- IKZF2 (IKAROS family zinc finger 2): immunodysregulation with variable immunodeficiency and autoimmunity (OMIM:621233, 1/2)
- PTCRA (pre T cell antigen receptor alpha): immunodeficiency 126, susceptibility to (OMIM:620931, 1/1)
- RAG2 (recombination activating 2): Omenn syndrome (OMIM:603554, 1/1)
- POLD1 (DNA polymerase delta 1, catalytic subunit): immunodeficiency 120 (OMIM:620836, 1/1)
- IRF4 (interferon regulatory factor 4): immunodeficiency 131 (OMIM:621097, 3/3)
- ITPR3 (inositol 1,4,5-trisphosphate receptor type 3): immunodeficiency 133 (OMIM:621254, 3/3)
- PIK3R1 (phosphoinositide-3-kinase regulatory subunit 1): immunodeficiency 36 with lymphoproliferation (OMIM:616005, 4/4)
- DCLRE1C (DNA cross-link repair 1C): Omenn syndrome (OMIM:603554, 1/1)
- POLD3 (DNA polymerase delta 3, accessory subunit): immunodeficiency 122 (OMIM:620869, 2/2)
- MAN2B2 (mannosidase alpha class 2B member 2): Congenital disorder of glycosylation, type 1EE (OMIM:621140, 1/1)
- AK2 (adenylate kinase 2): reticular dysgenesis (OMIM:267500, 1/1)
- RAG1 (recombination activating 1): Omenn syndrome (OMIM:603554, 1/1)

Identifier: HP:0410378
Synonyms: Decreased naive CD4-positive T cell proportion; Decreased proportion of CD4+CD45RA+ cells; Decreased proportion of naive CD4 T cells; Decreased proportion of naive CD4+ T cells; Decreased proportion of naive thymus-derived CD4-positive, alpha-beta T cells; Reduced proportion of naive CD4 T cells
Parent terms: is a Decreased naive T cell proportion; is a Abnormal naive CD4+ T cell proportion
